Organism: Canis lupus familiaris
Source: Gene Ontology annotations
Aspect: biological process
Evidence codes: IBA biological aspect of ancestor

Genes annotated directly (1):
- ASMT (acetylserotonin O-methyltransferase): involved in, IBA

Further genes annotated to more specific terms (54):
- LOC478072 (probable dimethyladenosine transferase)
- TFB1M (transcription factor B1, mitochondrial)
- NSUN2 (NOP2/Sun RNA methyltransferase 2)
- METTL15 (methyltransferase like 15)
- ALG9 (ALG9 alpha-1,2-mannosyltransferase)
- RAMAC (RNA guanine-7 methyltransferase activating subunit)
- LARP7 (La ribonucleoprotein 7, transcriptional regulator)
- NSUN5 (NOP2/Sun RNA methyltransferase 5)
- TRMT10C (tRNA methyltransferase 10C, mitochondrial RNase P subunit)
- TRMT10B (tRNA methyltransferase 10B)
- NOP2 (NOP2 nucleolar protein)
- A0A8I3NFT6
- MRM1 (mitochondrial rRNA methyltransferase 1)
- WDR4 (WD repeat domain 4)
- BUD23 (BUD23 rRNA methyltransferase and ribosome maturation factor)
- TRMT9B (tRNA methyltransferase 9B (putative))
- METTL5 (methyltransferase 5, N6-adenosine)
- BCDIN3D (BCDIN3 domain containing RNA methyltransferase)
- THUMPD3 (THUMP domain 3 tRNA guanosine methyltransferase)
- FTSJ1 (FtsJ RNA 2'-O-methyltransferase 1)
- TRMT112 (tRNA methyltransferase activator subunit 11-2)
- TFB2M (transcription factor B2, mitochondrial)
- TRMT1L (tRNA methyltransferase 1 like)
- NSUN6 (NOP2/Sun RNA methyltransferase 6)
- FBL (fibrillarin)
- ALKBH8 (alkB homolog 8, tRNA methyltransferase)
- TRMT44 (tRNA methyltransferase 44 homolog)
- THADA (THADA armadillo repeat containing)
- WDR6 (WD repeat domain 6)
- DIMT1 (DIM1 rRNA methyltransferase and ribosome maturation factor)
- TRMT61A (tRNA methyltransferase 61A)
- MTO1 (mitochondrial tRNA translation optimization 1)
- A0A8I3PGD2
- GTPBP3 (GTP binding protein 3, mitochondrial)
- METTL16 (methyltransferase 16, RNA N6-adenosine)
- TRMT1 (tRNA methyltransferase 1)
- METTL1 (methyltransferase 1, tRNA methylguanosine)
- NSUN3 (NOP2/Sun RNA methyltransferase 3)
- A0A8I3PNT1
- TRMT5 (tRNA methyltransferase 5)
- TRMT10A (tRNA methyltransferase 10A)
- FBLL1 (fibrillarin like rRNA 2'-O-methyltransferase 1)
- EMG1 (EMG1 N1-specific pseudouridine methyltransferase)
- TARBP1 (tRNA guanosine 2 -O-methyltransferase TARBP1)
- MRM3 (mitochondrial rRNA methyltransferase 3)
- THUMPD2 (THUMP domain containing 2)
- FTSJ3 (FtsJ RNA 2'-O-methyltransferase 3)
- RNMT (RNA guanine-7 methyltransferase)
- HSD17B10 (hydroxysteroid 17-beta dehydrogenase 10)
- DALRD3 (DALR anticodon binding domain containing 3)
- TRMT13 (tRNA methyltransferase 13 homolog)
- TRMT6 (tRNA methyltransferase 6 non-catalytic subunit)
- ZCCHC4 (zinc finger CCHC-type containing 4)
- TGS1 (trimethylguanosine synthase 1)

GO term: methylation
The process in which a methyl group is covalently attached to a molecule.
Identifier: GO:0032259
Parent terms: is a metabolic process
Child terms with annotated genes: macromolecule methylation (54)
